Phenotype: Recurrent encephalopathy
Species: Homo sapiens
Database: Human Phenotype Ontology gene annotations
Description: Recurrent episodes of brain dysfunction that may be triggered by factors such as metabolic disturbances or infections.
Identifier: HP:0007335
Synonyms: Recurrent cerebellar and extrapyramidal encephalopathy
Parent terms: is a Encephalopathy

Genes with this phenotype in their diseases (1):
- CPT1A (carnitine palmitoyltransferase 1A): carnitine palmitoyl transferase 1A deficiency (OMIM:255120, 1/1)
